# CYP39A1

Organism: Homo sapiens
Source: miEAA, miRTarBase mature

microRNAs (2):
hsa-miR-335-5p, hsa-miR-9-5p
